# S-21007

Organism: Homo sapiens
Source: Probes & Drugs

Targets (10):
- HTR1A (5-hydroxytryptamine receptor 1A): biochemical pActivity 6.4
- HTR1B (5-hydroxytryptamine receptor 1B): biochemical pActivity 5.99
- HTR1D (5-hydroxytryptamine receptor 1D): biochemical pActivity 4.85
- HTR2A (5-hydroxytryptamine receptor 2A): biochemical pActivity 5.36
- HTR2C (5-hydroxytryptamine receptor 2C): biochemical pActivity 5.73
- HTR3A (5-hydroxytryptamine receptor 3A): biochemical pActivity 8.85
- HTR3B (5-hydroxytryptamine receptor 3B): biochemical pActivity 8.85
- HTR3C (5-hydroxytryptamine receptor 3C): biochemical pActivity 8.85
- HTR3D (5-hydroxytryptamine receptor 3D): biochemical pActivity 8.85
- HTR3E (5-hydroxytryptamine receptor 3E): biochemical pActivity 8.85
